Gene list: POU5F1 16153702 ChIP-ChIP HESCs Human
Species: Homo sapiens
Database: Enrichr library ChEA 2022
Study: PMID:16153702
Set type: target genes near binding peaks of a transcription factor in ChIP experiments
Resource: https://maayanlab.cloud/chea3/

Genes (433):
AASDH, ABTB2, ACD, ADAMTS16, ADAMTSL1, ADD3, ADRA1A, ADRA2A, ALOXE3, AMIGO2, ANKHD1, ANKRD1, APOBEC3G, ARID1B, ARMCX5, ARPC5, ARSD, ARX, ASCL2, ATAD2, ATP6V1D, ATP6V1G1, AUH, B3GALT4, BAG5,
BAMBI, BLCAP, BMP7, BUB1B, BUB3, C1QA, C1R, CA2, CA4, CABLES1, CACNA1G, CACNA2D1, CAPZA2, CBX8, CCDC6, CCL2, CD82, CD99L2, CDC14B, CDC50A, CDC7, CDH1, CDX1, CDX2, CDYL,
CERKL, CHRNA1, CHST5, CLEC3A, CLEC7A, CNTNAP3, COL12A1, COMMD3, COMMD7, CPB1, CPS1, CPT1A, CRIPTO, CSAD, CSMD3, CUZD1, CYP26B1, CYYR1, DACH1, DBR1, DDX31, DHDDS, DHRS3, DKK1, DLL1,
DLX1, DLX2, DLX4, DLX5, DMRT1, DNAJC9, DPPA4, DPYSL2, DPYSL3, DSC3, DTNA, DUSP12, DUSP6, EIF1AY, EIF2S1, ELAVL2, EN1, EN2, ENPP2, ENTPD1, EOMES, EPHA1, EPHA4, ETV3, EVX1,
EXOSC9, FBXW11, FERD3L, FEZ1, FGF1, FGF2, FGF20, FGF3, FGFR1, FGFR2, FLI1, FOXA2, FOXB1, FOXC1, FOXD3, FOXJ1, FRAT2, FUS, FZD10, GABRA5, GABRG3, GABRR2, GAD2, GADD45G, GALNT3,
GALNT8, GAP43, GAS1, GATA4, GATA6, GBX2, GCNT2, GFRA1, GJA1, GLDC, GLI3, GNG10, GPC3, GPS1, GRAP2, GRID2, GSC, GTF3C4, GTPBP1, GTPBP3, GUCY2F, HAND1, HAND2, HAS2, HBG1,
HBG2, HESX1, HHEX, HMG20A, HMGB2, HOXA13, HOXA3, HOXA4, HOXA6, HOXA7, HOXA9, HOXB1, HOXB3, HOXB4, HOXB5, HOXB6, HOXC12, HOXC4, HOXD11, HTR2C, ICMT, ID2, IER5L, IFI16, IFIH1,
IL1RAPL1, IL2RG, INHA, INSM1, IRX2, ISL1, ISL2, JARID2, JUND, JUP, KCNH5, KCNMB4, KCNN2, KCNN3, KDR, KIAA1143, KIF15, KITLG, KLF5, KLF7, KLHL14, KLHL4, KLHL5, KRTAP19-6, KRTAP3-1,
LAMA4, LBP, LBX1, LEF1, LEFTY2, LGALS13, LGI1, LHPP, LHX1, LHX2, LHX5, LRAT, LRFN3, LRRC2, LRRN1, LRRTM3, LY96, MAB21L1, MAD1L1, MAGED2, MAN2C1, MAP3K3, MCC, ME3, MED12,
MEIS1, MEIS2, MKRN1, MLLT10, MMP16, MMP2, MRO, MRPL13, MRPS16, MSC, MTBP, MTM1, MYEF2, MYF5, NAALAD2, NANOG, NCBP1, NCOA1, NEBL, NEFL, NELL1, NEUROG1, NEUROG2, NFE2L3, NFIA,
NFIX, NKX2-2, NKX2-3, NKX2-5, NKX6-1, NPAS3, NR2E1, NR2F1, NR2F2, NR4A2, NR4A3, NR6A1, NRN1, NT5E, NUDT5, NUP155, OLFM2, OLFML2A, OLFML3, OLIG3, ONECUT1, ONECUT2, OR2M2, OR52A5, OR5AR1,
OSR1, OSR2, OTP, OTX1, PAK1, PARD3, PARG, PAX2, PAX6, PAX7, PBOV1, PDCL, PDE10A, PEX13, PHF21A, PHF8, PHGDH, PIP5K1C, PIPOX, PLA2G4A, PLAA, POLR3G, POU2F3, POU3F2, POU3F4,
POU5F1, PPP2R1B, PPP2R3A, PRDM13, PRDM14, PRKRIP1, PROX1, PRPF31, PRPS1, PSMA3, PTF1A, PTHLH, PTPN2, RAB5A, RAD51C, RAD54B, RASGRF2, RBBP5, RBM22, RDH10, REST, RFX4, RGL1, RHD, RIF1,
RNF24, ROR1, RORB, RPL32, RPS18, RPS3A, SALL1, SEMA3A, SESN3, SET, SFRP1, SFRP2, SFXN1, SHC3, SIM1, SIX1, SIX6, SKIL, SLC24A2, SLC24A3, SLC30A1, SLC4A1AP, SMARCAD1, SNRPN, SNX5,
SORBS1, SOX17, SOX2, SOX5, SP8, SPAG6, SPAG9, SPIC, SPRED1, SSBP2, SSTR1, ST6GAL2, ST8SIA4, STAT3, STEAP2, STMN2, SULF1, SULT1C2, SYNPR, TAF12, TAL1, TALDO1, TBC1D22B, TBL1XR1, TBX20,
TBX3, TBX5, TCF12, TCF20, TCF21, TCF3, TCF4, TDRD5, TEX14, TFAP2C, TFAP2D, TFPT, TGIF2, THBS2, TIMM23, TJP3, TLE3, TLX1, TNC, TNRC6A, TOP2A, TRA2A, TRIM22, TRIM5, TRIP4,
TRPS1, TSC22D1, TXN2, UBE2D3, UFM1, USP44, USP7, VPS52, VTI1A, WDFY3, WDR20, WDR36, WDR49, WEE1, WT1, XAGE2, XCL1, YAF2, ZDHHC6, ZFP36L1, ZHX2, ZIC1, ZIC2, ZIC3, ZIC4,
ZIC5, ZMPSTE24, ZNF394, ZNF569, ZNF570, ZNF582, ZNF79, ZPBP2
